# 17409455-TableS2

Organism: Homo sapiens
Source: Enrichr library GeneSigDB
Set type: gene signatures transcribed from tables of published papers
Resource: https://pubmed.ncbi.nlm.nih.gov/22110038/

Genes (96):
VEZT, RNF24, ANKRD37, AK3L1, ALDOA, CA12, ECE2, S100A3, ADORA2B, GEMIN2, NTMT1, TPI1P1, AC006230.3, ANKRD9, TFAP2C, SLCO1B3, TRMT5, LDLR, RUVBL2, TUBB4B, VEGFA, SLC16A1, KCTD11, TPBG, MTX1LP,
NDRG1, SLC2A1, ANLN, PSMB7, GMFB, TMTC3, VAPB, PEDS1, COXFA4L2, NUDT15, CDCA4, IGF2BP2, GPN3, MRPS17, AL139023.1, RHOC, HOMER1, PFKFB4, TPD52L2, GSS, PPP4R1, KRT17, XPO5, LDHA, CNIH4,
BCAR1, PLAU, CORO1C, MRGBP, TANC2, PPARD, COL4A5, PSMA7, CLMB, PTGFRN, BNIP3, EIF2S1, PYGL, TPI1, MNAT1, TEAD4, RANP1, HAUS2, PSMD2, PLEKHG3, HES2, MRPL14, NME1-NME2, S100A10, PAWR,
CA9, CDC50B, BMS1, CXCL8, SLC6A8, B4GALT2, PGK1, PDZD11, AC012085.1, MIF, TNS4, HILPDA, PGF, SNX24, DPM2, ANGPTL4, P4HA1, PVR, TIMM23, SLIRP, METTL22

Study: PMID:17409455
